# hereditary spastic paraplegia 84

Organism: Xenopus laevis
Source: Alliance of Genome Resources disease annotations
Evidence codes: IEA electronic annotation

A hereditary spastic paraplegia characterized by onset in the first 2 decades of life of slowly progressive walking difficulties due to lower limb weakness, stiffness, and spasticity that has material basis in homozygous or compound heterozygous mutation in the PI4KA gene on chromosome 22q11.21.

Associated genes (2):
- pi4ka.L (phosphatidylinositol 4-kinase, catalytic, alpha L homeolog): implicated via orthology, IEA based on PI4KA (Hsa)
- pi4ka.S (phosphatidylinositol 4-kinase, catalytic, alpha S homeolog): implicated via orthology, IEA based on PI4KA (Hsa)

Identifier: DOID:0112347
Synonyms: spastic paraplegia 84 autosomal recessive; SPG84
Parent terms: is a autosomal recessive disease; is a hereditary spastic paraplegia
